microRNA set: regulation of T cell receptor signaling pathway (GO:0050856)
Species: Mus musculus
Database: miEAA, GO Annotations indirect mature

microRNAs (55):
- mmu-miR-105
- mmu-miR-1194
- mmu-miR-1195
- mmu-miR-1199-5p
- mmu-miR-129-1-3p
- mmu-miR-129-2-3p
- mmu-miR-146a-5p
- mmu-miR-150-5p
- mmu-miR-17-5p
- mmu-miR-1894-3p
- mmu-miR-1896
- mmu-miR-19b-3p
- mmu-miR-203-3p
- mmu-miR-21a-5p
- mmu-miR-223-3p
- mmu-miR-24-3p
- mmu-miR-27a-3p
- mmu-miR-27b-3p
- mmu-miR-291a-3p
- mmu-miR-291a-5p
- mmu-miR-291b-5p
- mmu-miR-294-3p
- mmu-miR-295-3p
- mmu-miR-301b-3p
- mmu-miR-302a-3p
- mmu-miR-302b-3p
- mmu-miR-302d-3p
- mmu-miR-3064-5p
- mmu-miR-3085-3p
- mmu-miR-3087-3p
- mmu-miR-3089-5p
- mmu-miR-30a-5p
- mmu-miR-30b-5p
- mmu-miR-30c-5p
- mmu-miR-30d-5p
- mmu-miR-30e-5p
- mmu-miR-3106-5p
- mmu-miR-3108-5p
- mmu-miR-3110-5p
- mmu-miR-3470b
- mmu-miR-3471
- mmu-miR-384-3p
- mmu-miR-384-5p
- mmu-miR-471-3p
- mmu-miR-488-3p
- mmu-miR-5101
- mmu-miR-511-3p
- mmu-miR-5125
- mmu-miR-5127
- mmu-miR-546
- mmu-miR-653-5p
- mmu-miR-673-5p
- mmu-miR-713
- mmu-miR-743a-3p
- mmu-miR-743b-3p
